Organism: Macaca mulatta
Source: Gene Ontology annotations
Aspect: biological process
Evidence codes: IEA electronic annotation; ISS sequence or structural similarity

Genes annotated directly (2):
- AHI1 (Abelson helper integration site 1): involved in, ISS
- CCL3 (chemokine (C-C motif) ligand 3): involved in, ISS

Genes annotated directly: involved in, IEA (8):
AIM2 HOXA1 HTR1A HTR1B HTR1D HTR2B MDK RELN

Further genes annotated to more specific terms (35):
- ADA (adenosine deaminase)
- ADRB1 (adrenoceptor beta 1)
- AGRP (agouti related neuropeptide)
- APOE (apolipoprotein E)
- CFAP20 (cilia and flagella associated protein 20)
- CNTNAP4 (contactin associated protein family member 4)
- DLG4 (discs large MAGUK scaffold protein 4)
- DRD2 (dopamine receptor D2)
- FAM237A (family with sequence similarity 237 member A)
- FXR1 (FMR1 autosomal homolog 1)
- GNAI1 (G protein subunit alpha i1)
- GPR171 (G protein-coupled receptor 171)
- GRP (gastrin releasing peptide)
- GRPR (gastrin releasing peptide receptor)
- HCRTR2 (hypocretin receptor 2)
- INS (insulin)
- INSL5 (insulin like 5)
- KCNA2 (potassium voltage-gated channel subfamily A member 2)
- LEPR (leptin receptor)
- MC3R (melanocortin 3 receptor)
- MC4R (melanocortin 4 receptor)
- MCHR1 (melanin concentrating hormone receptor 1)
- MTOR (mechanistic target of rapamycin kinase)
- NLGN1 (neuroligin 1)
- NMU (neuromedin U)
- NPY2R (neuropeptide Y receptor Y2)
- NR1D1 (nuclear receptor subfamily 1 group D member 1)
- NR4A3 (nuclear receptor subfamily 4 group A member 3)
- OPN3 (opsin 3)
- PER3 (period circadian regulator 3)
- PMCH (pro-melanin concentrating hormone)
- PTGDS (prostaglandin D2 synthase)
- QRFP (pyroglutamylated RFamide peptide)
- SHANK3 (SH3 and multiple ankyrin repeat domains 3)
- STRA6 (signaling receptor and transporter of retinol STRA6)

GO term: regulation of behavior
Any process that modulates the frequency, rate or extent of behavior, the internally coordinated responses (actions or inactions) of whole living organisms (individuals or groups) to internal or external stimuli.
Identifier: GO:0050795
Synonyms: regulation of behaviour
Parent terms: is a regulation of multicellular organismal process
Regulates: regulates behavior
Child terms with annotated genes: regulation of circadian sleep/wake cycle (9); positive regulation of behavior (10); negative regulation of behavior (2); regulation of feeding behavior (17); regulation of locomotor rhythm (1); regulation of grooming behavior (4); regulation of behavioral fear response (5)
